Organism: Rattus norvegicus
Source: miEAA, miRWalk GO mature

microRNAs (1):
rno-miR-21-5p

microRNA set: GO0030593 neutrophil chemotaxis
